Organism: Canis lupus familiaris
Source: Gene Ontology annotations
Aspect: biological process
Evidence codes: IBA biological aspect of ancestor; IEA electronic annotation

Genes annotated directly: involved in, IBA; IEA (8):
- CMKLR1 (chemerin chemokine-like receptor 1)
- FPR2 (formyl peptide receptor 2)
- C5AR2 (complement C5a receptor 2)
- C3AR1 (complement C3a receptor 1)
- C5AR1 (complement C5a receptor 1)
- GPR33 (G protein-coupled receptor 33)
- LTB4R (leukotriene B4 receptor)
- RGCC (regulator of cell cycle)

Genes annotated directly: involved in, IEA (4):
- C3 (complement C3)
- CMKLR2 (chemerin chemokine-like receptor 2)
- GPLD1 (glycosylphosphatidylinositol specific phospholipase D1)
- PTGDR2 (prostaglandin D2 receptor 2)

GO term: complement receptor mediated signaling pathway
The series of molecular signals generated as a consequence of a component of the complement pathway binding to a complement receptor. Such components include both whole complement proteins and fragments of complement proteins generated through the activity of the complement pathway.
Identifier: GO:0002430
Synonyms: complement receptor mediated signalling pathway
Parent terms: is a immune response-activating cell surface receptor signaling pathway
Child terms with annotated genes: complement component C5a signaling pathway (3)
